Organism: Homo sapiens
Source: miEAA, GO Annotations indirect mature (part 2 of 2)

microRNAs, continued:
hsa-miR-4727-3p, hsa-miR-4727-5p, hsa-miR-4728-3p, hsa-miR-4728-5p, hsa-miR-4729, hsa-miR-4731-3p, hsa-miR-4731-5p, hsa-miR-4732-5p, hsa-miR-4733-3p, hsa-miR-4733-5p, hsa-miR-4735-3p, hsa-miR-4735-5p, hsa-miR-4736, hsa-miR-4737, hsa-miR-4738-3p, hsa-miR-4738-5p, hsa-miR-4739, hsa-miR-4741, hsa-miR-4742-3p, hsa-miR-4742-5p, hsa-miR-4743-3p, hsa-miR-4743-5p, hsa-miR-4744, hsa-miR-4745-3p, hsa-miR-4745-5p,
hsa-miR-4746-3p, hsa-miR-4747-3p, hsa-miR-4747-5p, hsa-miR-4748, hsa-miR-4749-3p, hsa-miR-4749-5p, hsa-miR-4750-3p, hsa-miR-4751, hsa-miR-4752, hsa-miR-4753-3p, hsa-miR-4753-5p, hsa-miR-4755-3p, hsa-miR-4755-5p, hsa-miR-4756-3p, hsa-miR-4756-5p, hsa-miR-4758-3p, hsa-miR-4758-5p, hsa-miR-4760-3p, hsa-miR-4760-5p, hsa-miR-4761-3p, hsa-miR-4761-5p, hsa-miR-4762-3p, hsa-miR-4762-5p, hsa-miR-4763-3p, hsa-miR-4763-5p,
hsa-miR-4764-3p, hsa-miR-4764-5p, hsa-miR-4766-5p, hsa-miR-4767, hsa-miR-4768-3p, hsa-miR-4768-5p, hsa-miR-4769-5p, hsa-miR-4770, hsa-miR-4771, hsa-miR-4772-3p, hsa-miR-4772-5p, hsa-miR-4773, hsa-miR-4774-3p, hsa-miR-4774-5p, hsa-miR-4775, hsa-miR-4776-3p, hsa-miR-4776-5p, hsa-miR-4777-5p, hsa-miR-4778-3p, hsa-miR-4779, hsa-miR-4780, hsa-miR-4781-3p, hsa-miR-4781-5p, hsa-miR-4782-3p, hsa-miR-4782-5p,
hsa-miR-4783-3p, hsa-miR-4783-5p, hsa-miR-4784, hsa-miR-4786-3p, hsa-miR-4786-5p, hsa-miR-4787-3p, hsa-miR-4788, hsa-miR-4789-3p, hsa-miR-4789-5p, hsa-miR-4790-3p, hsa-miR-4793-3p, hsa-miR-4793-5p, hsa-miR-4794, hsa-miR-4795-3p, hsa-miR-4795-5p, hsa-miR-4796-3p, hsa-miR-4797-3p, hsa-miR-4797-5p, hsa-miR-4798-3p, hsa-miR-4799-3p, hsa-miR-4799-5p, hsa-miR-4800-5p, hsa-miR-4801, hsa-miR-4802-3p, hsa-miR-4802-5p,
hsa-miR-4803, hsa-miR-4804-3p, hsa-miR-4804-5p, hsa-miR-483-3p, hsa-miR-483-5p, hsa-miR-484, hsa-miR-485-3p, hsa-miR-485-5p, hsa-miR-486-3p, hsa-miR-486-5p, hsa-miR-487a-3p, hsa-miR-487a-5p, hsa-miR-487b-3p, hsa-miR-487b-5p, hsa-miR-488-3p, hsa-miR-488-5p, hsa-miR-489-3p, hsa-miR-490-3p, hsa-miR-490-5p, hsa-miR-491-3p, hsa-miR-491-5p, hsa-miR-492, hsa-miR-493-3p, hsa-miR-493-5p, hsa-miR-494-3p,
hsa-miR-495-3p, hsa-miR-495-5p, hsa-miR-496, hsa-miR-497-3p, hsa-miR-497-5p, hsa-miR-498-5p, hsa-miR-4999-3p, hsa-miR-4999-5p, hsa-miR-499a-3p, hsa-miR-499a-5p, hsa-miR-499b-3p, hsa-miR-499b-5p, hsa-miR-5000-5p, hsa-miR-5001-3p, hsa-miR-5001-5p, hsa-miR-5002-5p, hsa-miR-5003-3p, hsa-miR-5003-5p, hsa-miR-5004-3p, hsa-miR-5004-5p, hsa-miR-5006-3p, hsa-miR-5006-5p, hsa-miR-5007-3p, hsa-miR-5007-5p, hsa-miR-5008-3p,
hsa-miR-5008-5p, hsa-miR-5009-3p, hsa-miR-500a-3p, hsa-miR-500a-5p, hsa-miR-500b-3p, hsa-miR-500b-5p, hsa-miR-501-3p, hsa-miR-501-5p, hsa-miR-5010-3p, hsa-miR-5010-5p, hsa-miR-5011-3p, hsa-miR-5011-5p, hsa-miR-502-3p, hsa-miR-502-5p, hsa-miR-503-3p, hsa-miR-503-5p, hsa-miR-504-3p, hsa-miR-504-5p, hsa-miR-5047, hsa-miR-505-3p, hsa-miR-505-5p, hsa-miR-506-3p, hsa-miR-506-5p, hsa-miR-507, hsa-miR-508-3p,
hsa-miR-508-5p, hsa-miR-5087, hsa-miR-5088-3p, hsa-miR-5088-5p, hsa-miR-5089-3p, hsa-miR-5089-5p, hsa-miR-509-3-5p, hsa-miR-509-5p, hsa-miR-5092, hsa-miR-5093, hsa-miR-5094, hsa-miR-510-3p, hsa-miR-510-5p, hsa-miR-5100, hsa-miR-511-3p, hsa-miR-511-5p, hsa-miR-512-3p, hsa-miR-512-5p, hsa-miR-513a-3p, hsa-miR-513a-5p, hsa-miR-513b-3p, hsa-miR-513b-5p, hsa-miR-513c-3p, hsa-miR-513c-5p, hsa-miR-514a-5p,
hsa-miR-514b-5p, hsa-miR-515-3p, hsa-miR-516a-5p, hsa-miR-516b-5p, hsa-miR-517-5p, hsa-miR-517a-3p, hsa-miR-517b-3p, hsa-miR-517c-3p, hsa-miR-5186, hsa-miR-5187-3p, hsa-miR-5189-3p, hsa-miR-5189-5p, hsa-miR-518a-3p, hsa-miR-518a-5p, hsa-miR-518b, hsa-miR-518c-3p, hsa-miR-518c-5p, hsa-miR-518d-3p, hsa-miR-518d-5p, hsa-miR-518e-5p, hsa-miR-518f-3p, hsa-miR-518f-5p, hsa-miR-5190, hsa-miR-5192, hsa-miR-5193,
hsa-miR-5194, hsa-miR-5195-3p, hsa-miR-5195-5p, hsa-miR-5196-3p, hsa-miR-5196-5p, hsa-miR-5197-3p, hsa-miR-5197-5p, hsa-miR-519a-3p, hsa-miR-519a-5p, hsa-miR-519b-3p, hsa-miR-519b-5p, hsa-miR-519c-3p, hsa-miR-519c-5p, hsa-miR-519d-3p, hsa-miR-519e-3p, hsa-miR-520a-3p, hsa-miR-520a-5p, hsa-miR-520b-3p, hsa-miR-520c-3p, hsa-miR-520c-5p, hsa-miR-520d-3p, hsa-miR-520d-5p, hsa-miR-520e-3p, hsa-miR-520f-3p, hsa-miR-520f-5p,
hsa-miR-520g-3p, hsa-miR-520g-5p, hsa-miR-520h, hsa-miR-521, hsa-miR-522-3p, hsa-miR-522-5p, hsa-miR-523-5p, hsa-miR-524-5p, hsa-miR-525-3p, hsa-miR-525-5p, hsa-miR-526a-5p, hsa-miR-526b-3p, hsa-miR-526b-5p, hsa-miR-527, hsa-miR-532-3p, hsa-miR-532-5p, hsa-miR-539-3p, hsa-miR-539-5p, hsa-miR-541-3p, hsa-miR-542-3p, hsa-miR-542-5p, hsa-miR-543, hsa-miR-544a, hsa-miR-544b, hsa-miR-545-3p,
hsa-miR-545-5p, hsa-miR-548a-3p, hsa-miR-548a-5p, hsa-miR-548aa, hsa-miR-548ab, hsa-miR-548ac, hsa-miR-548ad-5p, hsa-miR-548ae-3p, hsa-miR-548ae-5p, hsa-miR-548ag, hsa-miR-548ah-3p, hsa-miR-548ah-5p, hsa-miR-548ai, hsa-miR-548aj-3p, hsa-miR-548aj-5p, hsa-miR-548ak, hsa-miR-548al, hsa-miR-548am-3p, hsa-miR-548am-5p, hsa-miR-548an, hsa-miR-548ao-5p, hsa-miR-548ap-3p, hsa-miR-548ap-5p, hsa-miR-548aq-3p, hsa-miR-548aq-5p,
hsa-miR-548ar-3p, hsa-miR-548ar-5p, hsa-miR-548as-3p, hsa-miR-548as-5p, hsa-miR-548at-3p, hsa-miR-548at-5p, hsa-miR-548au-3p, hsa-miR-548au-5p, hsa-miR-548av-3p, hsa-miR-548av-5p, hsa-miR-548aw, hsa-miR-548ax, hsa-miR-548ay-3p, hsa-miR-548ay-5p, hsa-miR-548az-3p, hsa-miR-548az-5p, hsa-miR-548b-3p, hsa-miR-548b-5p, hsa-miR-548ba, hsa-miR-548bb-3p, hsa-miR-548bb-5p, hsa-miR-548c-3p, hsa-miR-548c-5p, hsa-miR-548d-3p, hsa-miR-548d-5p,
hsa-miR-548e-3p, hsa-miR-548e-5p, hsa-miR-548f-3p, hsa-miR-548f-5p, hsa-miR-548g-3p, hsa-miR-548g-5p, hsa-miR-548h-3p, hsa-miR-548h-5p, hsa-miR-548i, hsa-miR-548j-3p, hsa-miR-548j-5p, hsa-miR-548k, hsa-miR-548l, hsa-miR-548m, hsa-miR-548n, hsa-miR-548o-3p, hsa-miR-548o-5p, hsa-miR-548p, hsa-miR-548q, hsa-miR-548s, hsa-miR-548t-3p, hsa-miR-548t-5p, hsa-miR-548u, hsa-miR-548v, hsa-miR-548w,
hsa-miR-548x-3p, hsa-miR-548x-5p, hsa-miR-548y, hsa-miR-548z, hsa-miR-550a-3-5p, hsa-miR-550a-3p, hsa-miR-550a-5p, hsa-miR-550b-2-5p, hsa-miR-550b-3p, hsa-miR-551a, hsa-miR-551b-3p, hsa-miR-551b-5p, hsa-miR-552-3p, hsa-miR-552-5p, hsa-miR-555, hsa-miR-556-3p, hsa-miR-556-5p, hsa-miR-557, hsa-miR-5571-5p, hsa-miR-5572, hsa-miR-5579-5p, hsa-miR-558, hsa-miR-5580-3p, hsa-miR-5581-3p, hsa-miR-5581-5p,
hsa-miR-5582-3p, hsa-miR-5582-5p, hsa-miR-5583-3p, hsa-miR-5583-5p, hsa-miR-5584-3p, hsa-miR-5584-5p, hsa-miR-5585-3p, hsa-miR-5585-5p, hsa-miR-5586-3p, hsa-miR-5586-5p, hsa-miR-5587-5p, hsa-miR-5588-3p, hsa-miR-5588-5p, hsa-miR-5589-3p, hsa-miR-5589-5p, hsa-miR-559, hsa-miR-5590-3p, hsa-miR-5590-5p, hsa-miR-5591-5p, hsa-miR-561-3p, hsa-miR-562, hsa-miR-563, hsa-miR-567, hsa-miR-5680, hsa-miR-5681a,
hsa-miR-5681b, hsa-miR-5682, hsa-miR-5683, hsa-miR-5684, hsa-miR-5685, hsa-miR-5687, hsa-miR-5688, hsa-miR-5689, hsa-miR-569, hsa-miR-5690, hsa-miR-5691, hsa-miR-5692a, hsa-miR-5692b, hsa-miR-5692c, hsa-miR-5693, hsa-miR-5694, hsa-miR-5695, hsa-miR-5696, hsa-miR-5697, hsa-miR-5698, hsa-miR-5699-3p, hsa-miR-5699-5p, hsa-miR-570-3p, hsa-miR-570-5p, hsa-miR-5700,
hsa-miR-5701, hsa-miR-5703, hsa-miR-5704, hsa-miR-5705, hsa-miR-5706, hsa-miR-571, hsa-miR-573, hsa-miR-5739, hsa-miR-574-5p, hsa-miR-575, hsa-miR-576-3p, hsa-miR-576-5p, hsa-miR-577, hsa-miR-578, hsa-miR-5787, hsa-miR-579-3p, hsa-miR-580-5p, hsa-miR-581, hsa-miR-582-3p, hsa-miR-582-5p, hsa-miR-583, hsa-miR-584-3p, hsa-miR-584-5p, hsa-miR-585-5p, hsa-miR-586,
hsa-miR-587, hsa-miR-588, hsa-miR-589-3p, hsa-miR-590-3p, hsa-miR-591, hsa-miR-592, hsa-miR-593-3p, hsa-miR-593-5p, hsa-miR-595, hsa-miR-597-3p, hsa-miR-597-5p, hsa-miR-598-5p, hsa-miR-599, hsa-miR-603, hsa-miR-605-3p, hsa-miR-605-5p, hsa-miR-606, hsa-miR-6069, hsa-miR-607, hsa-miR-6071, hsa-miR-6072, hsa-miR-6073, hsa-miR-6074, hsa-miR-6076, hsa-miR-6077,
hsa-miR-6079, hsa-miR-608, hsa-miR-6080, hsa-miR-6081, hsa-miR-6083, hsa-miR-6085, hsa-miR-6086, hsa-miR-6088, hsa-miR-6089, hsa-miR-609, hsa-miR-6090, hsa-miR-610, hsa-miR-611, hsa-miR-612, hsa-miR-6124, hsa-miR-6125, hsa-miR-6126, hsa-miR-6131, hsa-miR-6132, hsa-miR-6134, hsa-miR-615-3p, hsa-miR-615-5p, hsa-miR-616-3p, hsa-miR-616-5p, hsa-miR-6165,
hsa-miR-617, hsa-miR-618, hsa-miR-619-3p, hsa-miR-619-5p, hsa-miR-620, hsa-miR-621, hsa-miR-622, hsa-miR-623, hsa-miR-624-5p, hsa-miR-625-3p, hsa-miR-625-5p, hsa-miR-626, hsa-miR-627-3p, hsa-miR-627-5p, hsa-miR-629-3p, hsa-miR-629-5p, hsa-miR-630, hsa-miR-631, hsa-miR-633, hsa-miR-634, hsa-miR-635, hsa-miR-636, hsa-miR-637, hsa-miR-638, hsa-miR-640,
hsa-miR-641, hsa-miR-642a-3p, hsa-miR-642a-5p, hsa-miR-642b-3p, hsa-miR-643, hsa-miR-645, hsa-miR-646, hsa-miR-648, hsa-miR-649, hsa-miR-6499-3p, hsa-miR-650, hsa-miR-6500-3p, hsa-miR-6500-5p, hsa-miR-6501-3p, hsa-miR-6501-5p, hsa-miR-6502-3p, hsa-miR-6502-5p, hsa-miR-6503-5p, hsa-miR-6504-3p, hsa-miR-6505-3p, hsa-miR-6505-5p, hsa-miR-6506-5p, hsa-miR-6507-3p, hsa-miR-6507-5p, hsa-miR-6508-3p,
hsa-miR-6509-3p, hsa-miR-6509-5p, hsa-miR-651-3p, hsa-miR-651-5p, hsa-miR-6510-3p, hsa-miR-6510-5p, hsa-miR-6511a-3p, hsa-miR-6511a-5p, hsa-miR-6511b-3p, hsa-miR-6511b-5p, hsa-miR-6512-3p, hsa-miR-6512-5p, hsa-miR-6513-3p, hsa-miR-6513-5p, hsa-miR-6514-3p, hsa-miR-6514-5p, hsa-miR-6515-3p, hsa-miR-6515-5p, hsa-miR-6516-3p, hsa-miR-6516-5p, hsa-miR-652-3p, hsa-miR-652-5p, hsa-miR-653-3p, hsa-miR-653-5p, hsa-miR-654-5p,
hsa-miR-655-3p, hsa-miR-655-5p, hsa-miR-656-3p, hsa-miR-656-5p, hsa-miR-657, hsa-miR-658, hsa-miR-659-3p, hsa-miR-660-3p, hsa-miR-661, hsa-miR-663a, hsa-miR-663b, hsa-miR-664a-3p, hsa-miR-664a-5p, hsa-miR-664b-3p, hsa-miR-664b-5p, hsa-miR-665, hsa-miR-668-3p, hsa-miR-668-5p, hsa-miR-670-3p, hsa-miR-670-5p, hsa-miR-671-3p, hsa-miR-671-5p, hsa-miR-6715a-3p, hsa-miR-6715b-3p, hsa-miR-6715b-5p,
hsa-miR-6716-5p, hsa-miR-6718-5p, hsa-miR-6719-3p, hsa-miR-6720-3p, hsa-miR-6720-5p, hsa-miR-6721-5p, hsa-miR-6722-3p, hsa-miR-6724-5p, hsa-miR-6726-3p, hsa-miR-6726-5p, hsa-miR-6727-3p, hsa-miR-6728-3p, hsa-miR-6728-5p, hsa-miR-6729-3p, hsa-miR-6729-5p, hsa-miR-6730-3p, hsa-miR-6730-5p, hsa-miR-6731-3p, hsa-miR-6731-5p, hsa-miR-6732-3p, hsa-miR-6732-5p, hsa-miR-6733-3p, hsa-miR-6733-5p, hsa-miR-6734-3p, hsa-miR-6734-5p,
hsa-miR-6735-3p, hsa-miR-6735-5p, hsa-miR-6736-3p, hsa-miR-6737-3p, hsa-miR-6737-5p, hsa-miR-6738-3p, hsa-miR-6738-5p, hsa-miR-6739-3p, hsa-miR-6739-5p, hsa-miR-6740-3p, hsa-miR-6741-3p, hsa-miR-6741-5p, hsa-miR-6742-3p, hsa-miR-6743-3p, hsa-miR-6743-5p, hsa-miR-6745, hsa-miR-6746-5p, hsa-miR-6747-3p, hsa-miR-6747-5p, hsa-miR-6748-3p, hsa-miR-6749-3p, hsa-miR-675-3p, hsa-miR-675-5p, hsa-miR-6750-3p, hsa-miR-6750-5p,
hsa-miR-6751-3p, hsa-miR-6751-5p, hsa-miR-6752-3p, hsa-miR-6752-5p, hsa-miR-6753-5p, hsa-miR-6754-3p, hsa-miR-6754-5p, hsa-miR-6755-5p, hsa-miR-6756-3p, hsa-miR-6756-5p, hsa-miR-6757-3p, hsa-miR-6757-5p, hsa-miR-6758-5p, hsa-miR-6759-3p, hsa-miR-6759-5p, hsa-miR-676-3p, hsa-miR-676-5p, hsa-miR-6760-3p, hsa-miR-6761-5p, hsa-miR-6762-5p, hsa-miR-6763-5p, hsa-miR-6764-5p, hsa-miR-6765-3p, hsa-miR-6766-3p, hsa-miR-6766-5p,
hsa-miR-6768-3p, hsa-miR-6768-5p, hsa-miR-6769b-3p, hsa-miR-6770-5p, hsa-miR-6771-3p, hsa-miR-6771-5p, hsa-miR-6772-3p, hsa-miR-6772-5p, hsa-miR-6773-3p, hsa-miR-6773-5p, hsa-miR-6774-5p, hsa-miR-6775-3p, hsa-miR-6776-3p, hsa-miR-6776-5p, hsa-miR-6777-3p, hsa-miR-6778-3p, hsa-miR-6778-5p, hsa-miR-6779-3p, hsa-miR-6779-5p, hsa-miR-6780a-3p, hsa-miR-6780a-5p, hsa-miR-6780b-3p, hsa-miR-6780b-5p, hsa-miR-6781-3p, hsa-miR-6781-5p,
hsa-miR-6782-3p, hsa-miR-6782-5p, hsa-miR-6783-3p, hsa-miR-6783-5p, hsa-miR-6785-5p, hsa-miR-6786-3p, hsa-miR-6787-3p, hsa-miR-6787-5p, hsa-miR-6788-3p, hsa-miR-6788-5p, hsa-miR-6789-3p, hsa-miR-6789-5p, hsa-miR-6790-3p, hsa-miR-6791-3p, hsa-miR-6791-5p, hsa-miR-6792-3p, hsa-miR-6792-5p, hsa-miR-6793-3p, hsa-miR-6794-3p, hsa-miR-6794-5p, hsa-miR-6795-3p, hsa-miR-6795-5p, hsa-miR-6796-3p, hsa-miR-6796-5p, hsa-miR-6797-3p,
hsa-miR-6798-3p, hsa-miR-6798-5p, hsa-miR-6799-3p, hsa-miR-6799-5p, hsa-miR-6800-3p, hsa-miR-6800-5p, hsa-miR-6801-5p, hsa-miR-6802-3p, hsa-miR-6803-5p, hsa-miR-6804-3p, hsa-miR-6804-5p, hsa-miR-6805-3p, hsa-miR-6805-5p, hsa-miR-6806-3p, hsa-miR-6806-5p, hsa-miR-6807-3p, hsa-miR-6807-5p, hsa-miR-6808-3p, hsa-miR-6808-5p, hsa-miR-6809-3p, hsa-miR-6811-3p, hsa-miR-6811-5p, hsa-miR-6812-3p, hsa-miR-6812-5p, hsa-miR-6813-5p,
hsa-miR-6814-5p, hsa-miR-6815-3p, hsa-miR-6815-5p, hsa-miR-6816-5p, hsa-miR-6817-3p, hsa-miR-6818-3p, hsa-miR-6818-5p, hsa-miR-6819-3p, hsa-miR-6819-5p, hsa-miR-6820-3p, hsa-miR-6821-3p, hsa-miR-6822-5p, hsa-miR-6823-3p, hsa-miR-6823-5p, hsa-miR-6824-5p, hsa-miR-6825-5p, hsa-miR-6826-3p, hsa-miR-6827-3p, hsa-miR-6827-5p, hsa-miR-6828-3p, hsa-miR-6828-5p, hsa-miR-6829-3p, hsa-miR-6830-3p, hsa-miR-6831-3p, hsa-miR-6831-5p,
hsa-miR-6832-3p, hsa-miR-6832-5p, hsa-miR-6833-3p, hsa-miR-6833-5p, hsa-miR-6834-3p, hsa-miR-6834-5p, hsa-miR-6835-3p, hsa-miR-6835-5p, hsa-miR-6836-3p, hsa-miR-6836-5p, hsa-miR-6837-3p, hsa-miR-6837-5p, hsa-miR-6838-3p, hsa-miR-6838-5p, hsa-miR-6839-3p, hsa-miR-6840-3p, hsa-miR-6841-3p, hsa-miR-6841-5p, hsa-miR-6842-5p, hsa-miR-6843-3p, hsa-miR-6844, hsa-miR-6845-3p, hsa-miR-6845-5p, hsa-miR-6846-3p, hsa-miR-6846-5p,
hsa-miR-6847-5p, hsa-miR-6848-3p, hsa-miR-6848-5p, hsa-miR-6849-3p, hsa-miR-6849-5p, hsa-miR-6851-3p, hsa-miR-6851-5p, hsa-miR-6852-3p, hsa-miR-6852-5p, hsa-miR-6853-3p, hsa-miR-6854-5p, hsa-miR-6855-3p, hsa-miR-6855-5p, hsa-miR-6856-3p, hsa-miR-6856-5p, hsa-miR-6857-3p, hsa-miR-6857-5p, hsa-miR-6858-3p, hsa-miR-6858-5p, hsa-miR-6859-3p, hsa-miR-6859-5p, hsa-miR-6860, hsa-miR-6862-5p, hsa-miR-6864-3p, hsa-miR-6864-5p,
hsa-miR-6865-3p, hsa-miR-6865-5p, hsa-miR-6866-3p, hsa-miR-6866-5p, hsa-miR-6867-3p, hsa-miR-6867-5p, hsa-miR-6868-3p, hsa-miR-6868-5p, hsa-miR-6869-5p, hsa-miR-6870-3p, hsa-miR-6870-5p, hsa-miR-6871-3p, hsa-miR-6871-5p, hsa-miR-6872-3p, hsa-miR-6873-3p, hsa-miR-6874-3p, hsa-miR-6874-5p, hsa-miR-6875-3p, hsa-miR-6876-3p, hsa-miR-6876-5p, hsa-miR-6877-3p, hsa-miR-6877-5p, hsa-miR-6878-5p, hsa-miR-6879-3p, hsa-miR-6879-5p,
hsa-miR-6880-5p, hsa-miR-6881-3p, hsa-miR-6881-5p, hsa-miR-6882-3p, hsa-miR-6883-3p, hsa-miR-6883-5p, hsa-miR-6884-5p, hsa-miR-6885-3p, hsa-miR-6885-5p, hsa-miR-6886-3p, hsa-miR-6886-5p, hsa-miR-6887-3p, hsa-miR-6887-5p, hsa-miR-6888-3p, hsa-miR-6888-5p, hsa-miR-6889-3p, hsa-miR-6890-3p, hsa-miR-6890-5p, hsa-miR-6891-3p, hsa-miR-6891-5p, hsa-miR-6892-3p, hsa-miR-6893-3p, hsa-miR-6893-5p, hsa-miR-6894-3p, hsa-miR-6894-5p,
hsa-miR-6895-3p, hsa-miR-7-1-3p, hsa-miR-7-2-3p, hsa-miR-7-5p, hsa-miR-708-3p, hsa-miR-708-5p, hsa-miR-7106-5p, hsa-miR-7107-5p, hsa-miR-7108-3p, hsa-miR-7108-5p, hsa-miR-7109-3p, hsa-miR-7109-5p, hsa-miR-7110-3p, hsa-miR-7110-5p, hsa-miR-7111-3p, hsa-miR-7111-5p, hsa-miR-7112-3p, hsa-miR-7112-5p, hsa-miR-7113-3p, hsa-miR-7113-5p, hsa-miR-7114-3p, hsa-miR-7114-5p, hsa-miR-7150, hsa-miR-7151-3p, hsa-miR-7151-5p,
hsa-miR-7152-5p, hsa-miR-7153-3p, hsa-miR-7153-5p, hsa-miR-7154-3p, hsa-miR-7154-5p, hsa-miR-7155-3p, hsa-miR-7155-5p, hsa-miR-7156-3p, hsa-miR-7156-5p, hsa-miR-7157-3p, hsa-miR-7157-5p, hsa-miR-7158-3p, hsa-miR-7158-5p, hsa-miR-7159-3p, hsa-miR-7159-5p, hsa-miR-7160-3p, hsa-miR-7160-5p, hsa-miR-7161-3p, hsa-miR-7161-5p, hsa-miR-7162-3p, hsa-miR-744-3p, hsa-miR-744-5p, hsa-miR-7515, hsa-miR-758-3p, hsa-miR-758-5p,
hsa-miR-759, hsa-miR-760, hsa-miR-761, hsa-miR-762, hsa-miR-764, hsa-miR-765, hsa-miR-766-3p, hsa-miR-766-5p, hsa-miR-767-3p, hsa-miR-767-5p, hsa-miR-769-3p, hsa-miR-769-5p, hsa-miR-7702, hsa-miR-7703, hsa-miR-7705, hsa-miR-7706, hsa-miR-7843-3p, hsa-miR-7843-5p, hsa-miR-7844-5p, hsa-miR-7846-3p, hsa-miR-7847-3p, hsa-miR-7849-3p, hsa-miR-7850-5p, hsa-miR-7851-3p, hsa-miR-7853-5p,
hsa-miR-7855-5p, hsa-miR-7856-5p, hsa-miR-7973, hsa-miR-7976, hsa-miR-7977, hsa-miR-802, hsa-miR-8052, hsa-miR-8054, hsa-miR-8055, hsa-miR-8057, hsa-miR-8060, hsa-miR-8061, hsa-miR-8062, hsa-miR-8063, hsa-miR-8064, hsa-miR-8065, hsa-miR-8066, hsa-miR-8068, hsa-miR-8069, hsa-miR-8070, hsa-miR-8071, hsa-miR-8077, hsa-miR-8079, hsa-miR-8081, hsa-miR-8082,
hsa-miR-8085, hsa-miR-8086, hsa-miR-8087, hsa-miR-8089, hsa-miR-8485, hsa-miR-873-3p, hsa-miR-873-5p, hsa-miR-874-3p, hsa-miR-874-5p, hsa-miR-875-5p, hsa-miR-876-3p, hsa-miR-876-5p, hsa-miR-877-3p, hsa-miR-877-5p, hsa-miR-885-5p, hsa-miR-887-5p, hsa-miR-888-3p, hsa-miR-888-5p, hsa-miR-889-3p, hsa-miR-890, hsa-miR-891b, hsa-miR-892a, hsa-miR-892b, hsa-miR-892c-3p, hsa-miR-892c-5p,
hsa-miR-9-3p, hsa-miR-9-5p, hsa-miR-920, hsa-miR-921, hsa-miR-922, hsa-miR-924, hsa-miR-92a-1-5p, hsa-miR-92a-2-5p, hsa-miR-92a-3p, hsa-miR-92b-3p, hsa-miR-93-3p, hsa-miR-93-5p, hsa-miR-933, hsa-miR-935, hsa-miR-936, hsa-miR-937-5p, hsa-miR-938, hsa-miR-939-3p, hsa-miR-939-5p, hsa-miR-940, hsa-miR-941, hsa-miR-942-3p, hsa-miR-942-5p, hsa-miR-944, hsa-miR-95-5p,
hsa-miR-9500, hsa-miR-96-5p, hsa-miR-98-3p, hsa-miR-98-5p, hsa-miR-99a-3p, hsa-miR-99a-5p, hsa-miR-99b-3p, hsa-miR-99b-5p

microRNA set: nuclear speck (GO:0016607)
